Organism: Homo sapiens
Source: DISEASES (Jensen lab), knowledge channel; confidence from 1 to 5

Genes annotated directly: confidence 5, MedlinePlus (19):
- ABCB1 (ATP binding cassette subfamily B member 1)
- AVPR1A (arginine vasopressin receptor 1A)
- BDNF (brain derived neurotrophic factor)
- COMT (catechol-O-methyltransferase)
- CSNK1E (casein kinase 1 epsilon)
- CYP2B6 (cytochrome P450 family 2 subfamily B member 6)
- DRD2 (dopamine receptor D2)
- DRD3 (dopamine receptor D3)
- DRD4 (dopamine receptor D4)
- FKBP5 (FKBP prolyl isomerase 5)
- GABRG1 (gamma-aminobutyric acid type A receptor subunit gamma1)
- GAD1 (glutamate decarboxylase 1)
- GAL (galanin and GMAP prepropeptide)
- GRIN2A (glutamate ionotropic receptor NMDA type subunit 2A)
- HTR1B (5-hydroxytryptamine receptor 1B)
- OPRD1 (opioid receptor delta 1)
- OPRM1 (opioid receptor mu 1)
- PDYN (prodynorphin)
- PNOC (prepronociceptin)

Term: substance dependence
A substance-related disorder that involves the continued use of alcohol or other drugs despite problems related to use of the substance.
Identifier: DOID:9973
Synonyms: substance addiction
Parent terms: is a substance-related disorder
Child terms with annotated genes: drug dependence (19)
